Organism: Gallus gallus
Source: Gene Ontology annotations
Aspect: biological process
Evidence codes: IEA electronic annotation

Genes annotated directly (1):
- NOG (noggin): involved in, IEA

Further genes annotated to more specific terms (1):
NR1D1

GO term: negative regulation of astrocyte differentiation
Any process that stops, prevents, or reduces the frequency, rate or extent of astrocyte differentiation.
Identifier: GO:0048712
Synonyms: down regulation of astrocyte differentiation; down-regulation of astrocyte differentiation; downregulation of astrocyte differentiation
Parent terms: is a negative regulation of glial cell differentiation; is a regulation of astrocyte differentiation
Regulates: negatively regulates astrocyte differentiation
Child terms with annotated genes: negative regulation of astrocyte activation (1)
